Disease: mesangial proliferative glomerulonephritis
Species: Rattus norvegicus
Database: Rat Genome Database disease ontology annotations
Description: Inflammation of the renal glomeruli characterized histologically by proliferation of MESANGIAL CELLS and increase in the MESANGIAL EXTRACELLULAR MATRIX.
Identifier: DOID:4783
Synonyms: mesangioproliferative glomerulonephritis
Parent terms: is a glomerulonephritis
Child terms with annotated genes: Chronic Mesangial Proliferative Glomerulonephritis (40)
Evidence codes: IEP expression pattern; IMP mutant phenotype

Genes annotated directly (11):
- Vwf (von Willebrand factor): IEP PMID:10450036
- Ptgs1 (prostaglandin-endoperoxide synthase 1): IMP PMID:10959556
- Fbn1 (fibrillin 1): IEP PMID:25482639
- Nr4a1 (nuclear receptor subfamily 4, group A, member 1): IEP PMID:16736195
- Gadd45g (growth arrest and DNA-damage-inducible, gamma): IEP PMID:16736195
- Pdgfd (platelet derived growth factor D): IEP PMID:12937299 | treatment, IMP PMID:17308324
- Itgam (integrin subunit alpha M): exacerbates, IMP PMID:10623679
- Rapgef1 (Rap guanine nucleotide exchange factor 1): IEP PMID:20725139
- Ptger2 (prostaglandin E receptor 2): IMP PMID:10959556
- Fgfr1 (Fibroblast growth factor receptor 1): IEP PMID:10592054
- Itga8 (integrin subunit alpha 8): IEP PMID:10504498; IEP PMID:25482639

Further genes annotated to more specific terms (40):
Alb Angpt2 C1qa C3 Ccl2 Ccn2 Ccr6 Cdk2 Cdkn1b Cfb Cfh Cfi Cx3cl1 Cx3cr1 Cxcr1 Dgke Edn1 Ep300 F5 Fn1 Foxf1 Il1b Inf2 Myoc Pfn1
Pon1 Prf1 Sox18 Sparc Tgfbr2 Tlr1 Tlr11 Tlr2 Tlr4 Tlr5 Tlr6 Tlr7 Tlr8 Tlr9 Tslp
